# Estrogen signaling

Organism: Mus musculus
Source: miEAA, miRPathDB WikiPathways mature

microRNAs (6):
- mmu-miR-16-5p
- mmu-miR-7a-5p
- mmu-miR-125b-1-3p
- mmu-miR-10a-3p
- mmu-miR-27a-5p
- mmu-miR-155-5p
